Curated Gene Ontology annotations of one organism
Evidence codes: ISS sequence or structural similarity

mitochondrial inner membrane (cellular component, GO:0005743)
- MT-CYB (Cytochrome b): located in, ISS

Organism: Mormoops blainvillei
